# Neuropsychological Tests

Organism: Homo sapiens
Source: Enrichr library PhenGenI Association 2021
Set type: genes mapped to variants associated with a trait
Resource: https://www.ncbi.nlm.nih.gov/gap/phegeni

Genes (287):
ABTB3, ACSS1, ACTBL2, ACTN4P2, ADCY2, ADIPOR1P1, AFAP1L2, AJAP1, ALG10, ALKAL2, APOC1, ARIH2P1, ARL2BPP1, ARL6IP1P3, ATF1P1, ATL1, ATP5MC2P2, ATP8B4, B3GAT1, BACH2, BHLHE22, BICDL1, BTF3P14, C16orf82, CAPN5,
CAPZA2, CASC15, CCDC167, CDH13, CDK15, CDKL1, CECR3, CENPC, CHCHD3P2, CHD6, COPS5P1, CORO2B, COX6A1P3, CPVL, CRACR2A, CSMD1, CSRNP1, CTDSPL, DGKB, DIRAS2, DISC1, DLGAP1, DNAJC1, DNAJC15, DSEL,
DYNAP, ECPAS, EHHADH, EMC2, EXOC4, FAM131C, FAM135B, FAM167A-AS1, FAM177B, FAM32BP, FAM91A1, FBXO3, FBXO40, FER1L6, FERD3L, FGF14, FLJ31662, FLJ33534, FLT1, GABRB3, GABRQ, GFRA2, GLB1L2, GORASP2, GRAMD2B,
GRIK4, GRIN2B, GRIP2, GRPEL2P1, GTF2E2, HIKESHI, HIVEP3, HMGB1P3, HMGN1P19, HNRNPKP3, HSP90AB2P, HSPA8P12, HSPA9P2, HSPE1P16, IDS, IMMP2L, INHBA, IPO8, IRX1, IRX2, IRX4-DT, JAM2, JUN-DT, KCNB2, KCND3-IT1,
KCNF1, KIAA1217, KLF12, KLHL1, KRT19P1, KRT8P8, LETR1, LHX2, LIMCH1, LINC00331, LINC00575, LINC00648, LINC01020, LINC01060, LINC01108, LINC01163, LINC01376, LINC02015, LMO2, LMO4, LOC100287944, LOC100505530, LOC100506497, LOC101060400, LOC101928263,
LOC101928387, LOC101928964, LOC102723321, LOC102723977, LOC102724420, LOC102724766, LOC284825, LOC401478, LOC730100, LRRK1, LRRTM4, LUZP2, MANEAL, MAP4K5, MARK2P12, MDM4, MGMT, MID1, MIR124-2, MIR2054, MIR3924, MIR4417, MIR4458, MIR548AD, MIR548AG1,
MIR5579, MOBP, MOCS3P2, MPHOSPH6, MRPL39, MRPL50P1, MTHFD1, NCALD, NCAPD3, NCOR2, NECTIN2, NEK6, NRIP1, NRXN3, NT5C1B, OR7E109P, OSCP1, OSER1-DT, PABPC1P11, PARP11, PARP8, PCDH20, PCNT, PGAM1P1, PHB1P14,
PIAS1, PIGL, PKNOX1, PLCB1, PLCL2, PLCXD2, PMEPA1, POLR1F, PPM1E, PPP1R9A, PPP2R2B, PRECSIT, PRR16, PTGER3, PUS7P1, PXYLP1, RAC1P8, RCAN2, RFC3P1, RIMS1, RIN2, RIPK2, RIT2, RNA5SP156, RNA5SP171,
RNA5SP176, RNA5SP239, RNA5SP272, RNA5SP32, RNA5SP356, RNA5SP454, RNU6-1, RNU7-51P, RPL18AP17, RPL18P1, RPL21P107, RPL21P111, RPL21P99, RPL23AP44, RPL26P5, RPL29P29, RPL31P48, RPL31P9, RPL36AP10, RPL36AP17, RPL6P17, RPL9P23, RPS10P12, RPS23P3, RPS26P7,
RPS27AP4, RPS2P38, RPS6P6, RPSAP37, RUNX1T1, SEC14L1, SEMA5A, SETP7, SLAMF6, SLC24A2, SLC39A14, SLC6A6, SMIM18, SNORD3P3, SNRPGP2, SORL1, SRIP1, ST13P9, ST8SIA6, SUGCT, TAL2, TARBP1, TBC1D1, TBC1D30, TBC1D32,
TENM4, TET1P1, TGIF2LX, THSD7B, TIPE3, TMEM132D, TMEM18, TMEM38B, TMEM74, TMEM97P2, TOX, TPM3P8, TRIM31, TRIM60P13, TSHZ3, TSNAX-DISC1, TTC4P1, TWIST1, TXNP3, UBBP1, UBE2E2, UBE2WP1, UCHL1, UNC13C, UNGP2,
USP12PX, VANGL2, VCX2, VCX3B, VPS26B, VPS41, WSCD1, WWP2, ZCCHC2, ZNF236, ZNF788P, ZWINT
